Organism: Mus musculus
Source: miEAA, GO Annotations indirect mature

microRNAs (8):
mmu-miR-142a-3p, mmu-miR-212-3p, mmu-miR-216a-5p, mmu-miR-216b-5p, mmu-miR-290a-5p, mmu-miR-292a-5p, mmu-miR-297a-5p, mmu-miR-34b-5p

microRNA set: glycolipid binding (GO:0051861)
